Organism: Mus musculus
Source: Alliance of Genome Resources curated wild-type expression
Aspect: anatomical structure

Genes expressed here (750):
- 2510002D24Rik: (TS28, knock-in reporter) PMID:24194600
- Aard: (TS28, knock-in reporter) PMID:24194600
- AB124611: (TS28, knock-in reporter) PMID:24194600
- Abcb1a: (TS28, northern) PMID:8547326; (TS28, RT-PCR)
- Abcg1: (TS28, RT-PCR)
- Abcg8: (TS28, knock-in reporter) PMID:24194600
- Abi1: (TS28, RT-PCR)
- Abi3bp: (TS28, knock-in reporter) PMID:24194600
- Ace: (TS28, RT-PCR); (TS28, knock-in reporter) PMID:24194600
- Ache: (TS28, RT-PCR)
- Ackr5: (TS28, knock-in reporter) PMID:24194600
- Acot4 (acyl-CoA thioesterase 4): (TS28, knock-in reporter) PMID:24194600
- Acsl5: (TS28, knock-in reporter) PMID:24194600
- Acta1: (TS28, RT-PCR)
- Actg1: (TS28, knock-in reporter) PMID:24194600
- Actl7b: (TS28, knock-in reporter) PMID:24194600
- Acvr1: (TS28, knock-in reporter) PMID:24194600
- Ada: (TS28, RT-PCR)
- Adamts9: (TS28, knock-in reporter) PMID:24194600
- Adcy4 (adenylate cyclase 4): (TS28, RT-PCR)
- Adcy5: (TS28, RT-PCR)
- Adcyap1r1: (TS28, knock-in reporter) PMID:24194600
- Adissp: (TS28, knock-in reporter) PMID:24194600
- Adk: (TS28, RT-PCR)
- Adora1: (TS28, RT-PCR)
- Adora2b: (TS28, RT-PCR)
- Adrb1: (TS28, RT-PCR)
- Afap1l2: (TS28, knock-in reporter) PMID:24194600
- Ahsg: (TS28, knock-in reporter) PMID:24194600
- Ak2 (adenylate kinase 2): (TS28, RT-PCR)
- Akp3: (TS28, northern) PMID:9486188
- Akr1c14: (TS28, knock-in reporter) PMID:24194600
- Akt1: (TS28, RT-PCR)
- Alas2: (TS28, RT-PCR)
- Ang: (TS28, knock-in reporter) PMID:24194600
- Anxa5: (TS28, RT-PCR)
- Ap4e1: (TS28, knock-in reporter) PMID:24194600
- Apbb2: (TS28, knock-in reporter) PMID:24194600
- Apc: (TS28, RT-PCR)
- Apcdd1: (TS28, RNA in situ) PMID:15465500
- Apln: (TS28, knock-in reporter) PMID:24194600
- Aplnr (apelin receptor): (TS28, knock-in reporter) PMID:24194600
- Apoe: (TS28, RT-PCR)
- Arap1: (TS28, knock-in reporter) PMID:24194600
- Arg1: (TS28, RT-PCR)
- Arglu1: (TS28, RT-PCR) PMID:30698747
- Arhgef12: (TS28, knock-in reporter) PMID:24194600
- Asah2 (N-acylsphingosine amidohydrolase 2): (TS28, immunohistochemistry) PMID:14557071; (TS28, western) PMID:14557071
- Atf2: (TS28, knock-in reporter) PMID:24194600
- Atf3: (TS28, RT-PCR)
- Atf6b (activating transcription factor 6 beta): (TS28, knock-in reporter) PMID:24194600
- Atp12a: (TS28, knock-in reporter) PMID:24194600
- Atp13a2: (TS28, knock-in reporter) PMID:24194600
- Atp2b1: (TS28, knock-in reporter) PMID:24194600
- Atp6v0a4: (TS28, knock-in reporter) PMID:24194600
- Atp6v0d1: (TS28, RT-PCR)
- Aurkb: (TS28, RT-PCR)
- Azgp1: (TS28, RT-PCR)
- Bacc1: (TS28, knock-in reporter) PMID:24194600
- Bad: (TS28, RT-PCR)
- Bag1: (TS28, RT-PCR)
- Bak1: (TS28, RT-PCR)
- Bambi (BMP and activin membrane-bound inhibitor): (TS28, knock-in reporter) PMID:24194600
- Bax (BCL2-associated X protein): (TS28, RT-PCR)
- Bbox1: (TS28, knock-in reporter) PMID:24194600
- Bcar1: (TS28, RT-PCR)
- Bcl2 (B cell leukemia/lymphoma 2): (TS28, RT-PCR)
- Bcl2l1: (TS28, RT-PCR)
- Bco1: (TS28, RT-PCR) PMID:18093975; (TS25, RT-PCR) PMID:18093975
- Bcs1l: (TS28, knock-in reporter) PMID:24194600
- Bicd1: (TS28, knock-in reporter) PMID:24194600
- Bid: (TS28, RT-PCR)
- Bmi1 (Bmi1 proto-oncogene, polycomb ring finger): (TS28, knock-in reporter) PMID:24194600
- Bmp8a: (TS28, RT-PCR)
- Bnip5: (TS28, knock-in reporter) PMID:24194600
- Braf: (TS28, RT-PCR)
- Brca1: (TS28, RT-PCR)
- Brca2: (TS28, RT-PCR)
- Btbd1: (TS28, knock-in reporter) PMID:24194600
- Btbd3: (TS28, knock-in reporter) PMID:24194600
- C1qtnf7: (TS28, knock-in reporter) PMID:24194600
- C1ra (complement component 1, r subcomponent A): (TS28, knock-in reporter) PMID:24194600
- C9orf72: (TS28, knock-in reporter) PMID:24194600
- Ca9: (TS28, immunohistochemistry) PMID:15385577; (TS28, RT-PCR) PMID:15385577; 1 more
- Cabcoco1: (TS28, knock-in reporter) PMID:24194600
- Cacnb3: (TS28, RT-PCR)
- Calb2: (TS28, RT-PCR)
- Calhm2: (TS28, knock-in reporter) PMID:24194600
- Camk2b (calcium/calmodulin-dependent protein kinase II, beta): (TS28, RT-PCR)
- Camk4: (TS28, RT-PCR)
- Carmn: (TS28, knock-in reporter) PMID:34694145
- Casc3: (TS28, knock-in reporter) PMID:24194600
- Caskin2: (TS28, knock-in reporter) PMID:24194600
- Casp2: (TS28, RT-PCR)
- Cck: (TS28, RT-PCR); (TS28, knock-in reporter) PMID:24194600
- Ccl9: (TS28, knock-in reporter) PMID:24194600; (TS28, RT-PCR)
- Ccn5: (TS28, knock-in reporter) PMID:24194600
- Ccna2: (TS28, RT-PCR)
- Ccnb1: (TS28, RT-PCR)
- Ccnd1: (TS28, RT-PCR)
- Ccnd2: (TS28, RT-PCR)
- Ccndbp1: (TS28, RT-PCR)
- Ccng1: (TS28, RT-PCR)
- Ccr2: (TS28, RT-PCR)
- Ccr4 (C-C motif chemokine receptor 4): (TS28, RT-PCR)
- Ccr5: (TS28, RT-PCR)
- Cd2: (TS28, RT-PCR)
- Cd22: (TS28, RT-PCR)
- Cd247: (TS28, RT-PCR)
- Cd27: (TS28, RT-PCR)
- Cd38: (TS28, RT-PCR)
- Cd4: (TS28, RT-PCR)
- Cd40 (CD40 antigen): (TS28, RT-PCR)
- Cd44: (TS28, RT-PCR)
- Cd47: (TS28, RT-PCR)
- Cd53 (CD53 antigen): (TS28, RT-PCR)
- Cd55: (TS28, RT-PCR)
- Cd7: (TS28, RT-PCR)
- Cd79b: (TS28, RT-PCR)
- Cd8a (CD8 subunit alpha): (TS28, RT-PCR)
- Cd8b1 (CD8 subunit beta 1): (TS28, RT-PCR)
- Cdan1: (TS28, knock-in reporter) PMID:24194600
- Cdc42: (TS28, RT-PCR)
- Cdh1: (TS28, RT-PCR)
- Cdh26 (cadherin-like 26): (TS28, knock-in reporter) PMID:24194600
- Cdh4: (TS28, immunohistochemistry) PMID:7493641
- Cdk5: (TS28, RT-PCR)
- Cdk9: (TS28, knock-in reporter) PMID:24194600
- Cdkn1a: (TS28, knock-in reporter) PMID:24194600
- Cdx1: (TS28, western) PMID:7585967; (TS28, RT-PCR); 1 more
- Cdx2: (TS28, RT-PCR) PMID:28862703; (TS28, RT-PCR); 2 more
- Cebpz: (TS28, RT-PCR)
- Cep250: (TS28, RT-PCR)
- Cep83: (TS28, knock-in reporter) PMID:24194600
- Cep97: (TS28, knock-in reporter) PMID:24194600
- Cfap68: (TS28, knock-in reporter) PMID:24194600
- Cfi: (TS28, RT-PCR)
- Cftr: (TS28, RT-PCR)
- Chga: (TS28, RT-PCR)
- Chgb: (TS28, RT-PCR)
- Chuk: (TS28, RT-PCR)
- Cidec: (TS28, RT-PCR)
- Ckb: (TS28, knock-in reporter) PMID:24194600
- Cldn7: (TS26, immunohistochemistry) PMID:35493520
- Clgn (calmegin): (TS28, RT-PCR)
- Clps: (TS28, knock-in reporter) PMID:24194600
- Clspn: (TS28, knock-in reporter) PMID:24194600
- Cnbp: (TS28, RT-PCR)
- Cnga3: (TS28, knock-in reporter) PMID:24194600
- Cnr1: (TS28, knock-in reporter) PMID:24194600; (TS28, RT-PCR)
- Col4a1: (TS28, RT-PCR)
- Col6a2: (TS28, knock-in reporter) PMID:24194600
- Coro1a: (TS28, knock-in reporter) PMID:24194600
- Cox15: (TS28, knock-in reporter) PMID:24194600
- Cox4i1: (TS28, RT-PCR)
- Cp: (TS28, RT-PCR)
- Cr1l: (TS28, RT-PCR)
- Crabp1: (TS28, knock-in reporter) PMID:24194600
- Cracr2a (calcium release activated channel regulator 2A): (TS28, knock-in reporter) PMID:24194600
- Crhr2: (TS28, RT-PCR) PMID:15514029
- Crip1: (TS28, RT-PCR)
- Csnk2a1: (TS28, RT-PCR)
- Ctcf: (TS28, RT-PCR)
- Ctnnb1 (catenin beta 1): (TS28, RT-PCR)
- Cul4a: (TS28, knock-in reporter) PMID:24194600
- Cxcl12: (TS28, knock-in reporter) PMID:24194600; (TS28, RT-PCR)
- Cxcl17: (TS28, knock-in reporter) PMID:24194600
- Cybb: (TS28, RT-PCR)
- Cyp7b1: (TS28, RT-PCR)
- D1Pas1: (TS28, knock-in reporter) PMID:24194600
- Dad1: (TS28, RT-PCR)
- Dag1: (TS28, RT-PCR)
- Dbn1: (TS28, knock-in reporter) PMID:24194600
- Dct: (TS28, knock-in reporter) PMID:24194600
- Dctn2: (TS28, knock-in reporter) PMID:24194600
- Dcxr: (TS28, knock-in reporter) PMID:24194600
- Ddit3: (TS28, knock-in reporter) PMID:24194600
- Ddrgk1: (TS28, knock-in reporter) PMID:24194600
- Ddx3x: (TS28, RT-PCR)
- Dgat2l6: (TS28, knock-in reporter) PMID:24194600
- Dgcr2: (TS28, RT-PCR)
- Dio1: (TS28, RT-PCR)
- Dlg5: (TS28, knock-in reporter) PMID:24194600
- Dnajc2: (TS28, RT-PCR)
- Dnajc3: (TS28, RT-PCR)
- Dnase1: (TS28, knock-in reporter) PMID:24194600
- Dnase1l2: (TS28, knock-in reporter) PMID:24194600
- Dock11: (TS28, knock-in reporter) PMID:24194600
- Dpm3: (TS28, knock-in reporter) PMID:24194600
- Drd1: (TS28, RT-PCR)
- Drd2: (TS28, RT-PCR)
- Drd3: (TS28, RT-PCR)
- Drd4: (TS28, RT-PCR)
- Drd5: (TS28, RT-PCR)
- Dsc2: (TS28, RT-PCR)
- Dspp (dentin sialophosphoprotein): (TS28, knock-in reporter) PMID:24194600
- Dtx3l: (TS28, RNA in situ) PMID:18069692
- Dvl2: (TS28, RT-PCR)
- Dvl3: (TS28, RT-PCR)
- Ece1: (TS28, northern) PMID:10811845
- Ece2: (TS28, northern) PMID:10811845
- Eci2: (TS28, knock-in reporter) PMID:24194600
- Edn1: (TS28, RT-PCR)
- Edn2: (TS28, knock-in reporter) PMID:24194600
- Eef1a1: (TS28, RT-PCR)
- Eef1a2: (TS28, RT-PCR)
- Efna2: (TS28, knock-in reporter) PMID:24194600
- Efs: (TS28, RT-PCR)
- Egf: (TS28, RT-PCR)
- Ei24: (TS28, RT-PCR)
- Eif4ebp3: (TS28, knock-in reporter) PMID:24194600
- Elf3: (TS28, knock-in reporter) PMID:24194600; (TS26, northern) PMID:9395241
- Elf5: (TS24, northern) PMID:9840936
- Elmo3: (TS28, knock-in reporter) PMID:24194600
- Eno2: (TS28, RT-PCR)
- Eno3: (TS28, RT-PCR)
- Entpd8: (TS28, knock-in reporter) PMID:24194600
- Epcam: (TS27, immunohistochemistry) PMID:35493520
- Ephb4: (TS28, RT-PCR)
- Erbb2: (TS28, RT-PCR)
- Erbb3: (TS28, RT-PCR)
- Erf: (TS28, knock-in reporter) PMID:24194600
- Esr1: (TS28, RT-PCR)
- Evi2b: (TS28, knock-in reporter) PMID:24194600
- Ezh2: (TS28, RT-PCR)
- Ezr: (TS28, RT-PCR)
- F13a1: (TS28, knock-in reporter) PMID:24194600
- F8: (TS28, RT-PCR)
- Fabp2: (TS28, RT-PCR)
- Fabp6: (TS28, RT-PCR)
- Fadd: (TS28, RT-PCR)
- Fads1: (TS28, knock-in reporter) PMID:24194600
- Faf1: (TS28, RT-PCR)
- Fas: (TS28, RT-PCR)
- Fasl: (TS28, RT-PCR)
- Fastk: (TS28, knock-in reporter) PMID:24194600
- Fbp2 (fructose bisphosphatase 2): (TS28, RT-PCR)
- Fbxl22: (TS28, knock-in reporter) PMID:24194600
- Ffar1: (TS28, knock-in reporter) PMID:24194600
- Ffar4 (free fatty acid receptor 4): (TS28, RT-PCR) PMID:31361546; (TS27, RT-PCR) PMID:31361546; 1 more
- Fgd1: (TS28, RT-PCR)
- Fgf9: (TS28, RT-PCR)
- Fgfr1: (TS28, RT-PCR)
- Fjx1: (TS28, knock-in reporter) PMID:24194600
- Fkbp5: (TS28, RT-PCR)
- Flot2: (TS28, RT-PCR)
- Flt1: (TS28, RT-PCR)
- Fnbp1l: (TS28, knock-in reporter) PMID:24194600
- Fndc7: (TS28, knock-in reporter) PMID:24194600
- Fnta: (TS28, knock-in reporter) PMID:24194600; (TS28, RT-PCR)
- Folr1: (TS28, knock-in reporter) PMID:24194600
- Fos: (TS28, RT-PCR)
- Fpgs: (TS28, RT-PCR)
- Frk: (TS28, RT-PCR)
- Fth1: (TS28, knock-in reporter) PMID:24194600
- Fzd2: (TS28, knock-in reporter) PMID:24194600; (TS28, northern) PMID:10903145
- Fzd4: (TS28, knock-in reporter) PMID:24194600
- Fzd5: (TS28, knock-in reporter) PMID:24194600
- Gad1: (TS28, RT-PCR)
- Gad2 (glutamic acid decarboxylase 2): (TS28, RT-PCR)
- Gal: (TS28, RT-PCR); (TS28, knock-in reporter) PMID:24194600
- Galp: (TS28, knock-in reporter) PMID:24194600
- Gas1: (TS28, RT-PCR)
- Gas6: (TS28, knock-in reporter) PMID:24194600
- Gata4 (GATA binding protein 4): (TS28, RT-PCR) PMID:20041118
- Gata5: (TS28, knock-in reporter) PMID:24194600
- Gbgt1: (TS28, knock-in reporter) PMID:24194600
- Gcdh: (TS28, RT-PCR)
- Gcg: (TS28, RT-PCR); (TS25, RT-PCR) PMID:12702762
- Gcgr: (TS28, RT-PCR) PMID:8156917
- Gck: (TS28, RT-PCR)
- Gcsam: (TS28, RT-PCR)
- Gdnf: (TS28, RT-PCR)
- Get1: (TS28, knock-in reporter) PMID:24194600
- Ggnbp1 (gametogenetin binding protein 1): (TS28, knock-in reporter) PMID:24194600
- Ghr: (TS28, RT-PCR)
- Ghrh: (TS28, RT-PCR)
- Gla: (TS28, RT-PCR)
- Glp1r: (TS25, RT-PCR) PMID:12702762; (TS28, RT-PCR) PMID:8156917
- Glrp1: (TS28, RT-PCR)
- Gmppa: (TS28, northern) PMID:24035193
- Gnat3: (TS28, RT-PCR) PMID:24367558
- Gnb1: (TS28, RT-PCR) PMID:24367558; (TS28, RT-PCR)
- Gnb3: (TS28, RT-PCR) PMID:24367558
- Gng13: (TS28, RT-PCR) PMID:24367558
- Gpa33: (TS28, northern) PMID:10960348
- Gpbar1 (G protein-coupled bile acid receptor 1): (TS28, knock-in reporter) PMID:24194600
- Gpr158: (TS28, knock-in reporter) PMID:24194600
- Gpr19: (TS28, RT-PCR)
- Gpr20: (TS28, knock-in reporter) PMID:24194600
- Gpr65: (TS28, RT-PCR)
- Gpsm3: (TS28, knock-in reporter) PMID:24194600
- Gpt: (TS28, knock-in reporter) PMID:24194600
- Gpx1: (TS28, knock-in reporter) PMID:24194600
- Grb2: (TS28, RT-PCR)
- Grhl2: (TS25, RNA in situ) PMID:16831572
- Grk5: (TS28, knock-in reporter) PMID:24194600
- Gsdmd: (TS28, western) PMID:32913122
- Gsdme: (TS28, western) PMID:32913122; (TS28, RT-PCR)
- Gstt2: (TS28, RT-PCR)
- Gucy2c: (TS28, RNA in situ) PMID:8780725; (TS28, northern) PMID:8780725
- H2-D1: (TS28, RT-PCR)
- H2-DMa: (TS28, RT-PCR)
- H2-DMb1: (TS28, RT-PCR)
- H3f3b: (TS28, knock-in reporter) PMID:24194600
- Hadh: (TS28, RT-PCR)
- Hars1: (TS28, RT-PCR)
- Hbb-bh2: (TS28, knock-in reporter) PMID:24194600
- Hbq1a: (TS28, knock-in reporter) PMID:24194600
- Hccs: (TS28, RT-PCR)
- Hddc3 (HD domain containing 3): (TS28, knock-in reporter) PMID:24194600
- Hgf: (TS28, RT-PCR)
- Higd2a: (TS28, knock-in reporter) PMID:24194600
- Hmx2: (TS28, knock-in reporter) PMID:24194600
- Hoxa2: (TS28, RT-PCR)
- Hoxa7: (TS28, RT-PCR)
- Hoxb5: (TS28, RT-PCR)
- Hoxc6: (TS28, RT-PCR)
- Hoxc8: (TS28, RT-PCR)
- Hspa1l: (TS28, RT-PCR)
- Hspa4l: (TS28, RT-PCR)
- Hspa5: (TS28, RT-PCR)
- Hspb1: (TS28, RT-PCR)
- Hspg2: (TS28, RT-PCR)
- Hsph1: (TS28, RT-PCR)
- Htr1a: (TS28, RT-PCR)
- Htr2b: (TS28, RT-PCR)
- Htr3a: (TS28, RT-PCR)
- Htr5a: (TS28, RT-PCR)
- Htr7: (TS28, RT-PCR)
- Id1: (TS28, RT-PCR)
- Idh2 (isocitrate dehydrogenase 2 (NADP+), mitochondrial): (TS28, RT-PCR)
- Ift22 (intraflagellar transport 22): (TS28, knock-in reporter) PMID:24194600
- Igf1r: (TS28, RT-PCR)
- Igf2r: (TS28, RT-PCR)
- Igfbp7: (TS28, RT-PCR)
- Igh-8: (TS28, RT-PCR)
- Igh-V7183: (TS28, RT-PCR)
- Igkc: (TS28, RT-PCR)
- Ikzf3: (TS28, knock-in reporter) PMID:24194600
- Ikzf5: (TS28, knock-in reporter) PMID:24194600
- Il2rg (interleukin 2 receptor, gamma chain): (TS28, RT-PCR)
- Il33: (TS28, knock-in reporter) PMID:24194600
- Il6ra: (TS28, knock-in reporter) PMID:24194600
- Ilk (integrin linked kinase): (TS28, RT-PCR)
- Inf2: (TS28, knock-in reporter) PMID:24194600
- Inpp5e: (TS28, knock-in reporter) PMID:24194600
- Ins1: (TS25, RT-PCR) PMID:12702762
- Ins2: (TS25, RT-PCR) PMID:12702762
- Iqub: (TS28, knock-in reporter) PMID:24194600
- Irf9: (TS28, RT-PCR)
- Irgm1: (TS28, RT-PCR)
- Irs1 (insulin receptor substrate 1): (TS28, RT-PCR)
- Isl1: (TS28, RT-PCR) PMID:21220053
- Isx: (TS28, northern) PMID:18093975; (TS28, northern) PMID:16971476
- Itga2: (TS28, RT-PCR)
- Itga4: (TS28, RT-PCR)
- Itga6: (TS28, RT-PCR)
- Itga7: (TS28, RT-PCR)
- Itgb1: (TS28, RT-PCR)
- Itgb2: (TS28, RT-PCR)
- Itgb4: (TS28, RT-PCR)
- Itgb5: (TS28, RT-PCR)
- Izumo1r: (TS28, knock-in reporter) PMID:24194600
- Jak1: (TS28, RT-PCR)
- Jak2: (TS28, RT-PCR)
- Jak3: (TS28, RT-PCR)
- Jun (Jun proto-oncogene, AP-1 transcription factor subunit): (TS28, RT-PCR)
- Jund: (TS28, RT-PCR)
- Jup: (TS28, RT-PCR)
- Kcnab2: (TS28, RT-PCR)
- Kcnab3: (TS28, knock-in reporter) PMID:24194600
- Kcnh1: (TS28, RT-PCR)
- Kcnj3: (TS28, RT-PCR)
- Kcnk1: (TS28, RT-PCR) PMID:9559671
- Kcnma1: (TS28, RT-PCR)
- Kif2c: (TS28, knock-in reporter) PMID:24194600
- Klf14: (TS28, knock-in reporter) PMID:24194600
- Klf3: (TS28, RT-PCR)
- Klf9: (TS28, knock-in reporter) PMID:24194600
- Klk1b4 (kallikrein 1-related pepidase b4): (TS28, RT-PCR)
- Kpna1: (TS28, RT-PCR)
- Kpna2: (TS28, RT-PCR)
- Kras: (TS28, RT-PCR)
- Krt5 (keratin 5): (TS28, knock-in reporter) PMID:24194600
- Lama4: (TS28, knock-in reporter) PMID:24194600
- Lamb3: (TS28, RT-PCR)
- Lancl2: (TS28, knock-in reporter) PMID:24194600
- Laptm4a: (TS28, RT-PCR)
- Laptm5: (TS28, RT-PCR)
- Lef1: (TS28, knock-in reporter) PMID:24194600
- Lep (leptin): (TS28, RT-PCR)
- Lepr: (TS28, RT-PCR)
- Lgals3bp: (TS28, RT-PCR)
- Lgals4: (TS28, western) PMID:9446608
- Lgi4: (TS28, knock-in reporter) PMID:24194600
- Limk1 (LIM domain kinase 1): (TS28, RT-PCR)
- Lmnb1 (lamin B1): (TS28, RT-PCR)
- Loricrin (loricrin cornified envelope precursor protein): (TS28, knock-in reporter) PMID:24194600
- Lpar1: (TS28, RT-PCR)
- Lpp: (TS28, knock-in reporter) PMID:24194600
- Ltbr: (TS28, RT-PCR)
- Lum: (TS28, knock-in reporter) PMID:24194600
- Lyn: (TS28, RT-PCR)
- Mag: (TS28, RT-PCR)
- Malrd1: (TS28, RNA in situ) PMID:23747249; (TS23, RNA in situ) PMID:23747249; 2 more
- Map2k6: (TS28, RT-PCR)
- Map3k1: (TS28, RT-PCR)
- Map4k2: (TS28, RT-PCR)
- Mapk1: (TS28, RT-PCR)
- Mapk3: (TS28, RT-PCR)
- Mapre1: (TS28, RT-PCR)
- Mat2a: (TS28, knock-in reporter) PMID:24194600
- Matcap2: (TS28, knock-in reporter) PMID:24194600
- Mcam: (TS28, knock-in reporter) PMID:24194600
- Mcl1: (TS28, RT-PCR)
- Mcm7 (minichromosome maintenance complex component 7): (TS28, RT-PCR)
- Mcoln1: (TS28, RT-PCR) PMID:25521295
- Mcoln3: (TS28, RT-PCR) PMID:25521295
- Mdm2: (TS28, RT-PCR)
- Mea1: (TS28, RT-PCR)
- Med28: (TS28, knock-in reporter) PMID:24194600
- Mid1ip1: (TS28, knock-in reporter) PMID:24194600
- Mitf: (TS28, RT-PCR)
- Mlc1: (TS28, knock-in reporter) PMID:24194600
- Mme: (TS28, RT-PCR)
- Mmp23: (TS28, knock-in reporter) PMID:24194600
- Mmp7 (matrix metallopeptidase 7): (TS28, RT-PCR)
- Mnat1 (menage a trois 1): (TS28, RT-PCR)
- Mns1: (TS28, RT-PCR)
- Mplkip: (TS28, knock-in reporter) PMID:24194600
- Mpzl1: (TS28, knock-in reporter) PMID:24194600
- Mrpl47: (TS28, knock-in reporter) PMID:24194600
- Ms4a1: (TS28, RT-PCR)
- mt-Nd3: (TS28, RT-PCR)
- Mtcp1 (mature T cell proliferation 1): (TS28, RT-PCR)
- Mtnr1a: (TS28, RT-PCR)
- Mtnr1b: (TS28, knock-in reporter) PMID:24194600
- Myh1: (TS28, RT-PCR)
- Myh10: (TS28, western) PMID:33424621
- Myh11: (TS28, RT-PCR)
- Myh9 (myosin, heavy polypeptide 9, non-muscle): (TS28, western) PMID:33424621
- Myl4: (TS28, RT-PCR)
- Myl6: (TS28, RT-PCR)
- Mylk (myosin, light polypeptide kinase): (TS28, western) PMID:8764148
- Myo1a: (TS28, western) PMID:9933937
- Ncoa5 (nuclear receptor coactivator 5): (TS28, knock-in reporter) PMID:24194600
- Nefh: (TS28, RT-PCR)
- Nefl: (TS28, RT-PCR)
- Neurog3: (TS25, RT-PCR) PMID:12702762
- Nf1: (TS28, RT-PCR)
- Ngf: (TS28, RT-PCR)
- Nhsl1: (TS28, knock-in reporter) PMID:24194600
- Nid1: (TS28, RT-PCR)
- Nin: (TS28, knock-in reporter) PMID:24194600
- Nme2: (TS28, knock-in reporter) PMID:24194600
- Nmral1: (TS28, knock-in reporter) PMID:24194600
- Nos2: (TS28, RT-PCR)
- Nos3: (TS28, RT-PCR)
- Notch1: (TS28, RT-PCR)
- Notch2: (TS28, RT-PCR)
- Notch3: (TS28, RT-PCR)
- Notch4: (TS28, RT-PCR)
- Npr3: (TS28, knock-in reporter) PMID:24194600
- Npsr1 (neuropeptide S receptor 1): (TS28, knock-in reporter) PMID:24194600
- Nr2c2: (TS28, RT-PCR)
- Nr2e3: (TS25, RT-PCR) PMID:16971476
- Nr3c1: (TS28, RT-PCR) PMID:30698747
- Nt5e: (TS28, RT-PCR)
- Ntan1: (TS28, RT-PCR)
- Nub1: (TS28, knock-in reporter) PMID:24194600
- Nudt14: (TS28, knock-in reporter) PMID:24194600
- Nxn: (TS28, knock-in reporter) PMID:24194600
- Oas1g: (TS28, western) PMID:7930758
- Oaz1: (TS28, RT-PCR)
- Ocln: (TS28, RT-PCR)
- Omp: (TS28, RT-PCR)
- Onecut1: (TS25, RT-PCR) PMID:12702762
- Onecut3: (TS28, RT-PCR) PMID:11944891
- Opn1sw (opsin 1 (cone pigments), short-wave-sensitive (color blindness, tritan)): (TS28, RT-PCR)
- Oprd1: (TS28, RT-PCR)
- Oprk1: (TS28, RT-PCR)
- Oprl1: (TS28, RT-PCR)
- Oxtr: (TS28, knock-in reporter) PMID:24194600
- P2ry1 (purinergic receptor P2Y, G-protein coupled 1): (TS28, RT-PCR)
- P4hb: (TS28, knock-in reporter) PMID:24194600
- Pafah1b2: (TS28, RT-PCR)
- Pafah1b3 (platelet-activating factor acetylhydrolase, isoform 1b, subunit 3): (TS28, RT-PCR)
- Parp1: (TS28, RNA in situ) PMID:18069692
- Parp9: (TS28, RNA in situ) PMID:18069692
- Patz1: (TS28, knock-in reporter) PMID:24194600
- Pccb: (TS28, knock-in reporter) PMID:24194600
- Pcdh18: (TS28, knock-in reporter) PMID:24194600
- Pcgf2: (TS28, knock-in reporter) PMID:24194600
- Pcp4l1: (TS28, knock-in reporter) PMID:24194600
- Pcsk5: (TS28, RT-PCR) PMID:16354705
- Pctp: (TS28, RNase protection) PMID:8645232
- Pdgfa: (TS28, RT-PCR)
- Pdia3: (TS28, RT-PCR)
- Pdk1: (TS28, knock-in reporter) PMID:24194600
- Pdx1: (TS28, RT-PCR); (TS24, knock-in reporter) PMID:8631275; 1 more
- Penk: (TS28, RT-PCR); (TS28, knock-in reporter) PMID:24194600
- Pepd: (TS28, RT-PCR)
- Phc3: (TS28, knock-in reporter) PMID:24194600
- Phpt1: (TS28, knock-in reporter) PMID:24194600
- Phtf1: (TS28, knock-in reporter) PMID:24194600
- Pla2g2a (phospholipase A2, group IIA (platelets, synovial fluid)): (TS28, RT-PCR)
- Pla2g2c: (TS28, RT-PCR)
- Plagl2: (TS27, RT-PCR) PMID:17983586
- Plat: (TS28, knock-in reporter) PMID:24194600
- Plcb2: (TS28, RT-PCR) PMID:24367558; (TS28, knock-in reporter) PMID:24194600
- Plcb4: (TS28, knock-in reporter) PMID:24194600
- Plcg1: (TS28, RT-PCR)
- Plekha8 (pleckstrin homology domain containing A8): (TS28, knock-in reporter) PMID:24194600
- Plin4: (TS28, knock-in reporter) PMID:24194600
- Plpp6: (TS28, knock-in reporter) PMID:24194600
- Pmch: (TS28, knock-in reporter) PMID:24194600
- Pml: (TS28, RT-PCR)
- Pon2: (TS28, RT-PCR)
- Pon3: (TS28, RT-PCR)
- Pou2af1: (TS28, RT-PCR)
- Pou2f3: (TS28, knock-in reporter) PMID:24194600
- Ppm1g: (TS28, RT-PCR)
- Ppox: (TS28, RT-PCR)
- Ppp4r2: (TS28, knock-in reporter) PMID:24194600
- Pramel17: (TS28, knock-in reporter) PMID:24194600
- Prap1: (TS28, RT-PCR)
- Prdx2: (TS28, RT-PCR)
- Prdx3: (TS28, RT-PCR)
- Prelp: (TS28, knock-in reporter) PMID:24194600
- Prg3: (TS28, knock-in reporter) PMID:24194600
- Prkab1: (TS28, knock-in reporter) PMID:24194600
- Prkaca: (TS28, RT-PCR)
- Prkacb: (TS28, RT-PCR)
- Prkar2a: (TS28, RT-PCR)
- Prkca: (TS28, RT-PCR)
- Prkcd: (TS28, RT-PCR)
- Prkcg (protein kinase C, gamma): (TS28, RT-PCR)
- Prkch: (TS28, RT-PCR)
- Prkcq: (TS28, RT-PCR)
- Prkcz: (TS28, RT-PCR)
- Prkd1: (TS28, RT-PCR)
- Prkg2: (TS28, northern) PMID:8953039
- Prlr: (TS28, RT-PCR)
- Prpf18: (TS28, knock-in reporter) PMID:24194600
- Prr15l: (TS28, knock-in reporter) PMID:24194600
- Prune1: (TS28, knock-in reporter) PMID:24194600
- Psap: (TS28, RT-PCR)
- Psen1: (TS28, RT-PCR)
- Psmc1: (TS28, RT-PCR)
- Psme1: (TS28, knock-in reporter) PMID:24194600
- Psmf1: (TS28, knock-in reporter) PMID:24194600
- Ptgdr: (TS28, RT-PCR)
- Ptger1: (TS28, RT-PCR)
- Ptger2: (TS28, RT-PCR); (TS28, knock-in reporter) PMID:24194600
- Ptger3: (TS28, RT-PCR)
- Ptgir: (TS28, RT-PCR)
- Ptk2: (TS28, RT-PCR)
- Ptk6: (TS28, northern) PMID:7838533
- Ptma: (TS28, knock-in reporter) PMID:24194600
- Ptn (pleiotrophin): (TS28, RT-PCR)
- Ptpn11: (TS28, RT-PCR)
- Ptpn18: (TS28, RT-PCR)
- Ptprh: (TS28, western) PMID:19170756
- Ptprs: (TS28, knock-in reporter) PMID:24194600
- Pum2: (TS28, knock-in reporter) PMID:24194600
- Pvalb: (TS28, RT-PCR)
- Pygo2: (TS28, knock-in reporter) PMID:24194600
- Rabl6: (TS28, knock-in reporter) PMID:24194600
- Rad21: (TS28, RT-PCR)
- Ranbp10: (TS28, knock-in reporter) PMID:24194600
- Ranbp2: (TS28, knock-in reporter) PMID:24194600
- Rara (retinoic acid receptor, alpha): (TS28, RT-PCR)
- Rbp4: (TS28, knock-in reporter) PMID:24194600
- Reg2: (TS28, knock-in reporter) PMID:24194600
- Ret: (TS28, RT-PCR)
- Retnlb: (TS28, northern) PMID:11209052
- Retreg1: (TS28, northern) PMID:19838196
- Retreg2: (TS28, northern) PMID:19838196
- Retreg3: (TS28, northern) PMID:19838196
- Retsat: (TS28, knock-in reporter) PMID:24194600
- Rgcc: (TS28, knock-in reporter) PMID:24194600
- Rgl2: (TS28, RT-PCR)
- Rhod: (TS28, RT-PCR)
- Rida: (TS28, RT-PCR)
- Riok2: (TS28, knock-in reporter) PMID:24194600
- Ripk3: (TS28, knock-in reporter) PMID:24194600
- Rln1 (relaxin 1): (TS28, knock-in reporter) PMID:24194600
- Rln3: (TS28, knock-in reporter) PMID:24194600
- Rnase1: (TS28, RT-PCR)
- Rnase9: (TS28, knock-in reporter) PMID:24194600
- Rnf10: (TS28, knock-in reporter) PMID:24194600
- Rnf121: (TS28, knock-in reporter) PMID:24194600
- Rnf186: (TS28, knock-in reporter) PMID:24194600
- Rora: (TS28, RT-PCR)
- Ros1: (TS28, RNase protection) PMID:1638975
- Rp9: (TS28, knock-in reporter) PMID:24194600
- Rps29: (TS28, RT-PCR)
- Rps4x: (TS28, RT-PCR)
- Rpsa: (TS28, RT-PCR)
- Rras: (TS28, RT-PCR)
- Rspo1 (R-spondin 1): (TS28, knock-in reporter) PMID:24194600
- Rtkn (rhotekin): (TS28, RT-PCR)
- Rufy3: (TS28, knock-in reporter) PMID:24194600
- Ryk: (TS28, RT-PCR)
- S100a6: (TS28, knock-in reporter) PMID:24194600
- Sacm1l: (TS28, knock-in reporter) PMID:24194600
- Samd9l: (TS28, knock-in reporter) PMID:24194600
- Scarb1: (TS28, RNA in situ) PMID:18093975; (TS25, RT-PCR) PMID:18093975; 1 more
- Scg2 (secretogranin II): (TS28, RT-PCR)
- Scg3: (TS28, RT-PCR)
- Scx: (TS28, knock-in reporter) PMID:24194600
- Sdf4: (TS28, RT-PCR)
- Sem1 (SEM1, 26S proteasome complex subunit): (TS28, RT-PCR)
- Septin5: (TS28, knock-in reporter) PMID:24194600
- Sgpl1 (sphingosine phosphate lyase 1): (TS28, knock-in reporter) PMID:24194600
- Sh2d7 (SH2 domain containing 7): (TS28, knock-in reporter) PMID:24194600
- Shisa4: (TS28, knock-in reporter) PMID:24194600
- Sik1 (salt inducible kinase 1): (TS28, knock-in reporter) PMID:24194600
- Sis: (TS28, RT-PCR)
- Slc11a1: (TS28, RT-PCR)
- Slc1a1: (TS28, RT-PCR)
- Slc1a2 (solute carrier family 1 (glial high affinity glutamate transporter), member 2): (TS28, RT-PCR)
- Slc23a3: (TS28, RT-PCR)
- Slc25a25: (TS28, knock-in reporter) PMID:24194600
- Slc26a2: (TS28, RT-PCR)
- Slc2a1 (solute carrier family 2 (facilitated glucose transporter), member 1): (TS28, RT-PCR)
- Slc2a2 (solute carrier family 2 (facilitated glucose transporter), member 2): (TS28, knock-in reporter) PMID:24194600
- Slc2a4: (TS28, RT-PCR)
- Slc39a5: (TS28, knock-in reporter) PMID:24194600
- Slc39a7: (TS28, knock-in reporter) PMID:24194600
- Slc3a1: (TS28, knock-in reporter) PMID:24194600
- Slc6a9: (TS28, RT-PCR)
- Smc2: (TS28, RT-PCR)
- Smim8: (TS28, knock-in reporter) PMID:24194600
- Snai2: (TS28, knock-in reporter) PMID:24194600
- Snph: (TS28, knock-in reporter) PMID:24194600
- Snx22: (TS28, knock-in reporter) PMID:24194600
- Sox4: (TS28, RT-PCR)
- Sox6: (TS28, RT-PCR)
- Sox8: (TS28, RT-PCR)
- Sox9: (TS28, RT-PCR)
- Spast (spastin): (TS28, knock-in reporter) PMID:24194600
- Spink2: (TS28, knock-in reporter) PMID:24194600
- Sqle: (TS28, RT-PCR)
- Sqstm1: (TS28, RT-PCR)
- Src: (TS28, RT-PCR)
- Srms: (TS28, RT-PCR)
- Ssbp2: (TS28, knock-in reporter) PMID:24194600
- Ssc5d: (TS28, RT-PCR) PMID:21217009
- Sst: (TS28, knock-in reporter) PMID:24194600
- Sstr1: (TS28, RT-PCR)
- Sstr4: (TS28, RT-PCR)
- St14: (TS28, knock-in reporter) PMID:24194600
- St8sia1: (TS28, RT-PCR)
- Stat1 (signal transducer and activator of transcription 1): (TS28, RT-PCR)
- Stat3: (TS28, RT-PCR)
- Stat5a: (TS28, RT-PCR)
- Stat5b: (TS28, RT-PCR)
- Strn4: (TS28, knock-in reporter) PMID:24194600
- Stxbp5l: (TS28, knock-in reporter) PMID:24194600
- Sugt1: (TS28, knock-in reporter) PMID:24194600
- Sumf1: (TS28, knock-in reporter) PMID:24194600
- Sumo1: (TS28, knock-in reporter) PMID:24194600
- Synm: (TS28, knock-in reporter) PMID:24194600
- Tac2: (TS28, RT-PCR)
- Tank: (TS28, RT-PCR)
- Tas2r108: (TS28, RT-PCR) PMID:24367558
- Tas2r118 (taste receptor, type 2, member 118): (TS28, RT-PCR) PMID:24367558
- Tas2r119: (TS28, RT-PCR) PMID:24367558
- Tas2r138: (TS28, RT-PCR) PMID:24367558
- Tbxa2r: (TS28, RT-PCR)
- Tcf7l1: (TS28, northern) PMID:9488439
- Tcf7l2: (TS28, northern) PMID:9488439
- Tdo2: (TS28, knock-in reporter) PMID:24194600
- Tent4a: (TS28, knock-in reporter) PMID:24194600
- Tfb2m: (TS28, RT-PCR)
- Tff3: (TS28, RT-PCR)
- Tgfa: (TS28, RT-PCR)
- Tgif1: (TS26, RT-PCR) PMID:15749073
- Tgif2 (TGFB-induced factor homeobox 2): (TS26, RT-PCR) PMID:15749073
- Tgm3: (TS28, knock-in reporter) PMID:24194600
- Thbd: (TS28, knock-in reporter) PMID:24194600
- Tjp1: (TS28, RT-PCR)
- Tkt: (TS28, RT-PCR)
- Tm4sf4 (transmembrane 4 superfamily member 4): (TS28, knock-in reporter) PMID:24194600
- Tmem106b: (TS28, knock-in reporter) PMID:24194600
- Tmem119: (TS28, knock-in reporter) PMID:24194600
- Tmem174: (TS28, knock-in reporter) PMID:24194600
- Tmem184b: (TS28, knock-in reporter) PMID:24194600
- Tmem248: (TS28, knock-in reporter) PMID:24194600
- Tmem97: (TS28, knock-in reporter) PMID:24194600
- Tmpo: (TS28, RT-PCR)
- Tmprss15: (TS28, northern) PMID:9486188
- Tnf: (TS28, RT-PCR)
- Tnfsf10: (TS28, knock-in reporter) PMID:24194600
- Tomm6: (TS28, knock-in reporter) PMID:24194600
- Tox: (TS28, knock-in reporter) PMID:24194600
- Tpsab1: (TS28, RT-PCR)
- Trac (T cell receptor alpha constant): (TS28, RT-PCR)
- Trbv14: (TS28, RT-PCR)
- Trp53: (TS28, RT-PCR)
- Trpc5: (TS28, knock-in reporter) PMID:24194600
- Trpc6: (TS28, knock-in reporter) PMID:24194600
- Trpm5: (TS28, RT-PCR) PMID:24367558
- Tsg101: (TS28, RT-PCR)
- Tst: (TS28, knock-in reporter) PMID:24194600
- Tubb2a: (TS28, RT-PCR)
- Tubb4a: (TS28, RT-PCR)
- Tubb5: (TS28, RT-PCR)
- Twist2 (twist basic helix-loop-helix transcription factor 2): (TS28, knock-in reporter) PMID:24194600
- Tyms: (TS28, knock-in reporter) PMID:24194600
- Ube2e2: (TS28, knock-in reporter) PMID:24194600
- Ube2g1: (TS28, knock-in reporter) PMID:24194600
- Ube2h: (TS28, RT-PCR)
- Ube2j1: (TS28, knock-in reporter) PMID:24194600
- Ube3c: (TS28, knock-in reporter) PMID:24194600
- Unc119b: (TS28, knock-in reporter) PMID:24194600
- Usp10: (TS28, RT-PCR)
- Utrn: (TS28, RT-PCR)
- Uts2: (TS28, knock-in reporter) PMID:24194600
- Vcl: (TS28, RT-PCR)
- Vegfa: (TS28, RT-PCR)
- Vegfb: (TS28, RT-PCR)
- Vil1: (TS28, RT-PCR)
- Vip: (TS28, RT-PCR)
- Vps35: (TS28, RT-PCR)
- Vps39: (TS28, knock-in reporter) PMID:24194600
- Vti1a (vesicle transport through interaction with t-SNAREs 1A): (TS28, knock-in reporter) PMID:24194600
- Wnt10b: (TS28, knock-in reporter) PMID:24194600
- Wnt11: (TS28, RT-PCR)
- Wnt3: (TS28, RT-PCR)
- Wnt5a: (TS24, RNA in situ) PMID:11429295; (TS28, RT-PCR)
- Wnt5b: (TS28, knock-in reporter) PMID:24194600
- Wtip: (TS28, knock-in reporter) PMID:24194600
- Xiap (X-linked inhibitor of apoptosis): (TS28, RT-PCR)
- Xk (X-linked Kx blood group antigen, Kell and VPS13A binding protein): (TS28, knock-in reporter) PMID:24194600
- Xrcc1: (TS28, RT-PCR)
- Ypel3: (TS28, knock-in reporter) PMID:24194600
- Ywhah: (TS28, RT-PCR)
- Ywhaq: (TS28, RT-PCR)
- Ywhaz: (TS28, RT-PCR)
- Zfp111 (zinc finger protein 111): (TS28, knock-in reporter) PMID:24194600
- Zfp354a: (TS28, RT-PCR)
- Zfp36: (TS28, RT-PCR)
- Zfp36l1: (TS28, RT-PCR)
- Zhx3: (TS28, knock-in reporter) PMID:24194600
- Zrsr2: (TS28, RT-PCR)
- Zswim5: (TS28, knock-in reporter) PMID:24194600
- Zzef1: (TS28, knock-in reporter) PMID:24194600

Further genes annotated to more specific terms (22):
Reg1, Liph, Fgfr2, Msi1, Reg3b, Defa1, Trim2, Rbm8a2, Mki67, Pcna, Pglyrp4, Adam12, Dact1, Stau1, Pls1, Krt19, Muc16, Podn, Reg3g, Atp1b1, Apob, Nherf1

Structure: jejunum
Identifier: EMAPA:18666
Parent terms: part of midgut; part of small intestine
Child terms with annotated genes: jejunum vascular element (1); jejunum mesentery (5); jejunum lumen (1); jejunum mucosa (24); crypt of Lieberkuhn of jejunum (5); jejunum villus (3)
